Organism: Escherichia coli K-12
Source: Gene Ontology annotations
Aspect: molecular function
Evidence codes: IEA electronic annotation

Genes annotated directly (1):
- mraY (phospho-N-acetylmuramoyl-pentapeptide-transferase): enables, IEA

GO term: UDP-N-acetylmuramoyl-L-alanyl-D-glutamyl-meso-2,6-diaminopimelyl-D-alanyl-D-alanine:undecaprenyl-phosphate transferase activity
Catalysis of the reaction: di-trans,octa-cis-undecaprenyl phosphate + UDP-N-acetyl-alpha-D-muramoyl-L-alanyl-gamma-D-glutamyl-meso-2,6-diaminopimeloyl-D-alanyl-D-alanine = di-trans-octa-cis-undecaprenyl diphospho-N-acetyl-alpha-D-muramoyl-L-alanyl-D-glutamyl-meso-2,6-diaminopimeloyl-D-alanyl-D-alanine + UMP.
Identifier: GO:0051992
Parent terms: is a phosphotransferase activity, for other substituted phosphate groups
